Organism: Homo sapiens
Source: miEAA, GO Annotations indirect mature

microRNAs (412):
hsa-let-7a-5p hsa-let-7b-5p hsa-let-7c-5p hsa-let-7d-5p hsa-let-7e-5p hsa-let-7f-5p hsa-let-7g-5p hsa-let-7i-3p hsa-let-7i-5p hsa-miR-1-3p hsa-miR-100-5p hsa-miR-101-3p hsa-miR-103a-2-5p hsa-miR-103a-3p hsa-miR-106b-5p hsa-miR-1178-5p hsa-miR-1197 hsa-miR-1199-5p hsa-miR-1200 hsa-miR-1207-5p hsa-miR-1226-3p hsa-miR-122b-5p hsa-miR-1233-5p hsa-miR-124-3p hsa-miR-1244
hsa-miR-1253 hsa-miR-125b-5p hsa-miR-126-5p hsa-miR-1264 hsa-miR-127-5p hsa-miR-1273h-5p hsa-miR-1275 hsa-miR-1287-3p hsa-miR-129-1-3p hsa-miR-129-2-3p hsa-miR-129-5p hsa-miR-1293 hsa-miR-1295a hsa-miR-1301-5p hsa-miR-1303 hsa-miR-1307-3p hsa-miR-130b-5p hsa-miR-1321 hsa-miR-134-5p hsa-miR-137-3p hsa-miR-142-3p hsa-miR-145-5p hsa-miR-146b-3p hsa-miR-150-3p hsa-miR-153-3p
hsa-miR-155-5p hsa-miR-15a-5p hsa-miR-15b-5p hsa-miR-16-5p hsa-miR-181a-5p hsa-miR-183-3p hsa-miR-185-5p hsa-miR-18a-5p hsa-miR-1909-3p hsa-miR-191-3p hsa-miR-192-3p hsa-miR-193b-3p hsa-miR-195-5p hsa-miR-196a-5p hsa-miR-19a-3p hsa-miR-19b-3p hsa-miR-200a-3p hsa-miR-200a-5p hsa-miR-200b-3p hsa-miR-200c-3p hsa-miR-200c-5p hsa-miR-20a-5p hsa-miR-21-5p hsa-miR-2110 hsa-miR-2113
hsa-miR-214-3p hsa-miR-216a-5p hsa-miR-217-5p hsa-miR-218-5p hsa-miR-219b-3p hsa-miR-221-3p hsa-miR-222-3p hsa-miR-224-5p hsa-miR-25-3p hsa-miR-26a-5p hsa-miR-26b-5p hsa-miR-27a-3p hsa-miR-27b-3p hsa-miR-296-3p hsa-miR-298 hsa-miR-299-3p hsa-miR-302a-3p hsa-miR-302b-3p hsa-miR-302c-3p hsa-miR-302d-3p hsa-miR-302e hsa-miR-302f hsa-miR-30a-5p hsa-miR-30b-3p hsa-miR-30c-1-3p
hsa-miR-30c-2-3p hsa-miR-3120-3p hsa-miR-3120-5p hsa-miR-3122 hsa-miR-3133 hsa-miR-3143 hsa-miR-3144-3p hsa-miR-3160-3p hsa-miR-3162-3p hsa-miR-3163 hsa-miR-3176 hsa-miR-3184-3p hsa-miR-32-5p hsa-miR-320a-3p hsa-miR-320b hsa-miR-324-5p hsa-miR-326 hsa-miR-329-5p hsa-miR-331-3p hsa-miR-339-5p hsa-miR-33a-3p hsa-miR-33a-5p hsa-miR-33b-5p hsa-miR-345-3p hsa-miR-34a-3p
hsa-miR-34a-5p hsa-miR-34b-5p hsa-miR-34c-3p hsa-miR-3529-3p hsa-miR-3611 hsa-miR-3613-3p hsa-miR-3616-5p hsa-miR-363-3p hsa-miR-363-5p hsa-miR-3651 hsa-miR-3664-3p hsa-miR-367-3p hsa-miR-3680-3p hsa-miR-3688-5p hsa-miR-3689a-3p hsa-miR-3689b-3p hsa-miR-3689c hsa-miR-369-3p hsa-miR-370-3p hsa-miR-372-3p hsa-miR-373-3p hsa-miR-374b-3p hsa-miR-375-3p hsa-miR-376a-3p hsa-miR-378a-3p
hsa-miR-382-3p hsa-miR-3912-3p hsa-miR-3913-5p hsa-miR-3925-5p hsa-miR-3938 hsa-miR-3973 hsa-miR-412-3p hsa-miR-424-5p hsa-miR-425-3p hsa-miR-4255 hsa-miR-4260 hsa-miR-4265 hsa-miR-4270 hsa-miR-4271 hsa-miR-4282 hsa-miR-4289 hsa-miR-429 hsa-miR-4296 hsa-miR-4307 hsa-miR-4311 hsa-miR-432-3p hsa-miR-4322 hsa-miR-4324 hsa-miR-4325 hsa-miR-4328
hsa-miR-4421 hsa-miR-4433a-3p hsa-miR-4433b-5p hsa-miR-4436a hsa-miR-4441 hsa-miR-4446-3p hsa-miR-4458 hsa-miR-4464 hsa-miR-4474-3p hsa-miR-4477a hsa-miR-448 hsa-miR-4480 hsa-miR-4483 hsa-miR-4487 hsa-miR-4492 hsa-miR-4498 hsa-miR-4500 hsa-miR-4505 hsa-miR-450a-1-3p hsa-miR-450a-2-3p hsa-miR-450b-5p hsa-miR-4524a-5p hsa-miR-4524b-5p hsa-miR-4525 hsa-miR-4528
hsa-miR-455-3p hsa-miR-4646-3p hsa-miR-4648 hsa-miR-4654 hsa-miR-4662a-5p hsa-miR-4665-5p hsa-miR-4672 hsa-miR-4687-5p hsa-miR-4698 hsa-miR-4699-5p hsa-miR-4700-3p hsa-miR-4723-5p hsa-miR-4725-3p hsa-miR-4729 hsa-miR-4739 hsa-miR-4748 hsa-miR-4756-5p hsa-miR-4763-3p hsa-miR-4765 hsa-miR-4766-5p hsa-miR-4768-3p hsa-miR-4769-5p hsa-miR-4773 hsa-miR-4775 hsa-miR-4778-3p
hsa-miR-4786-5p hsa-miR-4787-5p hsa-miR-4793-3p hsa-miR-4795-3p hsa-miR-4795-5p hsa-miR-4799-5p hsa-miR-484 hsa-miR-491-5p hsa-miR-493-3p hsa-miR-493-5p hsa-miR-495-3p hsa-miR-496 hsa-miR-497-5p hsa-miR-499b-5p hsa-miR-5000-3p hsa-miR-5001-5p hsa-miR-5002-5p hsa-miR-500a-3p hsa-miR-5010-3p hsa-miR-5010-5p hsa-miR-503-5p hsa-miR-506-3p hsa-miR-506-5p hsa-miR-507 hsa-miR-5089-5p
hsa-miR-510-5p hsa-miR-512-5p hsa-miR-5195-3p hsa-miR-519a-3p hsa-miR-519b-3p hsa-miR-519c-3p hsa-miR-519d-3p hsa-miR-520a-3p hsa-miR-520b-3p hsa-miR-520c-3p hsa-miR-520d-3p hsa-miR-520e-3p hsa-miR-520f-5p hsa-miR-520g-3p hsa-miR-520h hsa-miR-524-3p hsa-miR-525-3p hsa-miR-532-3p hsa-miR-542-5p hsa-miR-543 hsa-miR-544a hsa-miR-544b hsa-miR-545-3p hsa-miR-548aa hsa-miR-548ac
hsa-miR-548ap-3p hsa-miR-548bb-3p hsa-miR-548d-3p hsa-miR-548e-5p hsa-miR-548h-3p hsa-miR-548l hsa-miR-548n hsa-miR-548t-3p hsa-miR-548z hsa-miR-550a-3p hsa-miR-557 hsa-miR-5572 hsa-miR-558 hsa-miR-5586-3p hsa-miR-5589-5p hsa-miR-559 hsa-miR-5681a hsa-miR-5688 hsa-miR-5689 hsa-miR-569 hsa-miR-5692a hsa-miR-5692b hsa-miR-5692c hsa-miR-5694 hsa-miR-5698
hsa-miR-5699-3p hsa-miR-5700 hsa-miR-5702 hsa-miR-5705 hsa-miR-573 hsa-miR-5787 hsa-miR-580-3p hsa-miR-590-5p hsa-miR-595 hsa-miR-605-5p hsa-miR-607 hsa-miR-6074 hsa-miR-6132 hsa-miR-624-3p hsa-miR-625-3p hsa-miR-626 hsa-miR-636 hsa-miR-644a hsa-miR-646 hsa-miR-648 hsa-miR-6502-3p hsa-miR-6502-5p hsa-miR-6504-3p hsa-miR-6507-3p hsa-miR-6510-3p
hsa-miR-6511b-5p hsa-miR-6512-5p hsa-miR-6513-5p hsa-miR-656-3p hsa-miR-656-5p hsa-miR-658 hsa-miR-661 hsa-miR-663b hsa-miR-668-3p hsa-miR-670-3p hsa-miR-6722-3p hsa-miR-6727-5p hsa-miR-6731-5p hsa-miR-6735-3p hsa-miR-6738-3p hsa-miR-6745 hsa-miR-6751-3p hsa-miR-6751-5p hsa-miR-6754-5p hsa-miR-6756-5p hsa-miR-6759-5p hsa-miR-6760-5p hsa-miR-6766-5p hsa-miR-6768-5p hsa-miR-6772-5p
hsa-miR-6776-5p hsa-miR-6778-5p hsa-miR-6779-3p hsa-miR-6779-5p hsa-miR-6780a-5p hsa-miR-6780b-5p hsa-miR-6781-5p hsa-miR-6788-5p hsa-miR-6796-5p hsa-miR-6799-5p hsa-miR-6803-5p hsa-miR-6807-5p hsa-miR-6811-5p hsa-miR-6815-3p hsa-miR-6836-5p hsa-miR-6838-5p hsa-miR-6840-3p hsa-miR-6870-3p hsa-miR-6870-5p hsa-miR-6871-5p hsa-miR-6872-3p hsa-miR-6875-3p hsa-miR-6876-3p hsa-miR-6877-5p hsa-miR-6878-5p
hsa-miR-6890-3p hsa-miR-7-1-3p hsa-miR-7-2-3p hsa-miR-7108-5p hsa-miR-7109-5p hsa-miR-7111-5p hsa-miR-7151-3p hsa-miR-744-5p hsa-miR-760 hsa-miR-762 hsa-miR-766-5p hsa-miR-7703 hsa-miR-7846-3p hsa-miR-7849-3p hsa-miR-7976 hsa-miR-7977 hsa-miR-8062 hsa-miR-8063 hsa-miR-8065 hsa-miR-8084 hsa-miR-8085 hsa-miR-8485 hsa-miR-875-5p hsa-miR-885-5p hsa-miR-887-5p
hsa-miR-889-3p hsa-miR-891a-3p hsa-miR-922 hsa-miR-92a-2-5p hsa-miR-92a-3p hsa-miR-92b-3p hsa-miR-93-3p hsa-miR-93-5p hsa-miR-937-5p hsa-miR-944 hsa-miR-96-3p hsa-miR-98-5p

microRNA set: adherens junction assembly (GO:0034333)
